Organism: Caenorhabditis elegans
Source: Gene Ontology annotations
Aspect: molecular function
Evidence codes: IDA direct assay

Genes annotated directly (1):
- map-2 (Methionine aminopeptidase 2): enables, IDA PMID:15474045

Further genes annotated to more specific terms (69):
- K12C11.1 (Peptidase M24 domain-containing protein;Xaa-Pro dipeptidase)
- dpf-1 (Dipeptidyl peptidase family member 1)
- pes-9 (Peptidase M20 dimerization domain-containing protein)
- T12E12.6 (Peptidase_M1 domain-containing protein)
- W01A8.6 (Peptidase M14 domain-containing protein)
- Y47G6A.19 (Zinc carboxypeptidase A 1)
- T16G12.1 (Putative aminopeptidase-2)
- cpd-1 (Peptidase M14 domain-containing protein)
- pcp-3 (Peptidase S28)
- F19C7.2 (Serine protease K12H4.7)
- gcp-2.1 (Glutamate carboxypeptidase 2 homolog)
- pcp-4 (Prolyl Carboxy Peptidase like)
- F53B6.5 (Peptidase_M24 domain-containing protein)
- ctsa-2 (Carboxypeptidase)
- T06A4.3 (Peptidase M14 domain-containing protein;ShKT domain-containing protein)
- ZC434.9 (ShKT domain-containing protein)
- Y67D8C.9 (Aminopeptidase)
- dpf-2 (Dipeptidyl peptidase family member 2)
- T06A4.1 (Peptidase M14 domain-containing protein;Zinc carboxypeptidase A 1)
- AC3.5 (Aminopeptidase;Aminopeptidase-like protein AC3.5)
- Y16B4A.2 (Carboxypeptidase)
- dpf-3 (Dipeptidyl Peptidase Four (IV) family)
- R03G8.6 (Aminopeptidase)
- Y32F6A.5 (Retinoid-inducible serine carboxypeptidase)
- icpp-55 (Aminopeptidase P N-terminal domain-containing protein)
- ctsa-4.1 (Serine carboxypeptidase ctsa-4.1)
- ltah-1.1 (Aminopeptidase ltah-1.1)
- Y55F3AM.9 (Ubiquitin carboxyl-terminal hydrolase)
- ccpp-6 (Cytosolic carboxypeptidase 6)
- pcp-2 (Peptidase S28)
- ctsa-3.2 (Serine carboxypeptidase ctsa-3.2)
- Y71H2AM.11 (Peptidase M20 dimerization domain-containing protein)
- Y42A5A.1 (Aminopeptidase)
- ltah-1.2 (Peptidase M1 leukotriene A4 hydrolase/aminopeptidase C-terminal domain-containing protein)
- ctsa-1.1 (Serine carboxypeptidase ctsa-1.1)
- ctsa-4.2 (Carboxypeptidase)
- Y59C2A.1 (Peptidase M14 domain-containing protein)
- cpd-2 (Peptidase M14 domain-containing protein)
- ctsa-1.2 (Serine carboxypeptidase ctsa-1.2)
- K12H4.7 (Putative serine protease K12H4.7)
- suro-1 (Putative carboxypeptidase suro-1)
- ctsa-3.1 (Serine carboxypeptidase ctsa-3.1)
- pcp-5 (Prolyl carboxy peptidase like protein 5)
- B0495.7 (Putative endoplasmic reticulum metallopeptidase 1-A)
- dpt-1 (Dipeptidyl peptidase 3)
- pid-5 (Protein pid-5)
- C26B9.5 (Serine protease K12H4.7)
- cpz-1 (Cathepsin Z-1)
- Y39A3B.1 (Peptidase M28 domain-containing protein)
- F02D8.4 (Peptidase M14 domain-containing protein)
- C44B7.11 (Putative endoplasmic reticulum metallopeptidase 1-B)
- map-1 (C6H2-type domain-containing protein;Methionine aminopeptidase)
- lap-1 (Leucine aminopeptidase 1)
- F49B2.6 (Aminopeptidase)
- anp-1 (Aminopeptidase)
- app-1 (Xaa-Pro aminopeptidase app-1)
- Y53F4B.20 (Aminopeptidase)
- Y18H1A.9 (Zinc carboxypeptidase A 1)
- pam-1 (Puromycin-sensitive aminopeptidase)
- pcp-1 (Putative serine protease pcp-1)
- T27A8.3 (Putative uncharacterized protein T27A8.3)
- dnpp-1 (Aspartyl aminopeptidase)
- cpz-2 (cathepsin X)
- egl-21 (Carboxypeptidase E)
- tpp-2 (Tripeptidyl-peptidase 2)
- F56F10.1 (Putative serine protease F56F10.1)
- gcp-2.2 (N-acetylated-alpha-linked acidic dipeptidase 2)
- ccpp-1 (Cytosolic carboxypeptidase 1)
- F19C7.4 (Serine protease K12H4.7)

GO term: exopeptidase activity
Catalysis of the hydrolysis of a peptide bond not more than three residues from the N- or C-terminus of a polypeptide chain, in a reaction that requires a free N-terminal amino group, C-terminal carboxyl group or both.
Identifier: GO:0008238
Parent terms: is a peptidase activity
Child terms with annotated genes: aminopeptidase activity (22); carboxypeptidase activity (28); metalloexopeptidase activity (40); dipeptidyl-peptidase activity (4); dipeptidase activity (3); cysteine-type exopeptidase activity (3); serine-type exopeptidase activity (21)
